# Myomatous Neoplasm

Organism: Homo sapiens
Source: Harmonizome dataset DisGeNET Gene-Disease Associations
Set type: disease
Association: gene-disease associations curated from genetic association studies
Measurement: genetic association by data aggregation from genome-wide association and other genetic association studies

Genes (24):
BCL2 CARMIL2 CDC42 CDH13 CDKN2A CETN1 DLK1 FH FOXO1 IFITM1 IGF1 IGF2 MED12 MME NEDD9 NFKB1 PAX3 S100A1 S100B SCYL1 SDF4 TNFRSF6B TOP2A TP53

Link: https://www.disgenet.org/browser/0/1/0/C0282606
